Organism: Homo sapiens
Source: Harmonizome dataset MotifMap Predicted Transcription Factor Targets
Set type: transcription factor
Association: target gene-transcription factor associations predicted using known transcription factor binding site motifs
Measurement: association by computational motif search

Genes (1):
- MIR548AV (microRNA 548av)

Set: FOXP3
forkhead box P3. The protein encoded by this gene is a member of the forkhead/winged-helix family of transcriptional regulators. Defects in this gene are the cause of immunodeficiency polyendocrinopathy, enteropathy, X-linked syndrome (IPEX), also known as X-linked autoimmunity-immunodeficiency syndrome. Alternatively spliced transcript variants encoding different isoforms have been identified. [provided by RefSeq, Jul 2008] (NCBI Entrez Gene Database, 50943)
